microRNA set: negative regulation of skeletal muscle hypertrophy (GO:1904205)
Species: Mus musculus
Database: miEAA, GO Annotations indirect mature

microRNAs (6):
mmu-miR-149-5p, mmu-miR-541-5p, mmu-miR-143-3p, mmu-miR-24-3p, mmu-miR-136-5p, mmu-miR-34b-5p
